negative regulation of intracellular transport of viral material
Sus scrofa, Gene Ontology annotations

Any process that stops, prevents or reduces the frequency, rate or extent of intracellular transport of viral material.

Identifier: GO:1901253
Synonyms: down regulation of egress of virus within host cell; down regulation of movement of virus within host cell; down regulation of viral egress; down-regulation of egress of virus within host cell; down-regulation of movement of virus within host cell; down-regulation of viral egress
Parent terms: is a regulation of intracellular transport of viral material; is a negative regulation of viral life cycle
Regulates: negatively regulates intracellular transport of virus
Aspect: biological process
Evidence codes: IEA electronic annotation; IMP mutant phenotype

Genes annotated directly (2):
- MX1 (MX dynamin like GTPase 1): involved in, IMP (happens during early endosome to late endosome transport) PMID:20167191
- TRIM15 (tripartite motif containing 15): involved in, IEA
